Transcription factor: ZNF669 (zinc finger protein 669)
Species: Homo sapiens
Database: ChEA3 tissue library, circulatory
Content: genes co-expressed with the factor in samples of this tissue

Co-expressed genes (300):
FDXACB1, SPATA4, RP11-177B4.1, FTLP10, FABP7, RP11-179A10.2, BNIP3P17, FUT9, ZFP37, ZYG11A, LGALS14, ZNF530, AC005176.2, AC136289.1, MTPAP, C6orf62, KRTAP9-6, CSTF1, FAM3B, ZNF563, PARP4P2, AL354828.1, ZNF624, CYP3A43, TTC33,
PDE6B, C17orf75, BSND, HUS1, DPYSL5, FAM153CP, SLC18B1, TMEM209, RP11-643G16.4, MCTS2, ZNF595, ZNF610, TMPPE, ATP1A4, GTF2IRD2P1, AGXT, KLK11, USP9YP4, AC110926.4, ALOX15, MYL10, CDKAL1, ANKRD45, RPL12P21, RPL23AP28,
RP3-499B10.3, DAND5, CNGB1, LRRC37A11P, TMEM191C, SEPTIN7P8, BNIP3P37, PAFAH2, DNAAF6, ZNF85, HYAL4, C16orf82, ZNF620, POLR3F, ZNF215, RP11-883G10.1, NOS2P3, RPL12P37, AC074141.3, RP11-864G5.1, AC096664.1, RP11-570L14.1, SDHAF4, SETD4, TXNP4,
TCERG1L, NEK5, RPL21P110, SLC12A3, KCNJ16, AC005154.7, EIF3EP2, UTP11, NUDT6, RHOQP2, OLAH, SPATA21, DAQB-143M3.10, TPM3P4, FAM161A, TMPRSS12, RBBP5, MEIOC, RPL21P106, RP11-220D10.1, ZNF286B, RPL35P4, NELL1, RP11-318A15.7, CALM2P3,
KCNC2, RAD51C, ATPSCKMT, PCDHA9, MMP13, RP11-546B8.5, SPICE1, RPS3AP39, TRPM8, GNG5B, C10orf67, RP11-448N11.2, RP3-406A7.3, RP11-384C12.1, TSTD3P, RP11-820K3.2, RPL23AP61, POGLUT1, TPI1P1, UBE2D4, RAB2B, RNF223, CEP41, TUBBP1, RP11-1396O13.2,
RPSAP5, NR6A1, RPL9P3, CTD-3105H18.18, AC012454.4, AC108039.1, MTM1, TXNP5, IL1RAPL1, RPL7P45, MTCO1P25, ZNF836, GBP6, AC093698.1, AZU1, RPL23AP15, RP11-123C21.2, AC105402.2, GIN1, CYP2B6, DENND10P1, RP11-467I20.3, AARD, C9orf43, ST13P12,
XAGE5, TLR10, EIF1P7, MAK16, ATP5MGP3, RP11-477G18.2, TTPA, ZBTB3, RPL26P37, EPHX4, NDE1P2, AC110615.1, FAM74A4, C1orf174, CTC-359D24.3, RUNDC3A, SDAD1P2, MTCO3P21, TPT1P14, SLC25A5P8, PRSS55, CRIPTO3, RPL7P56, RPL21P71, CHGB,
NLRP11, RP11-444E17.6, RAB38, RP11-26H16.1, ATP6V0E1P2, RP3-522P13.1, PON1, SFR1, RP11-407P15.1, KRT18P37, RPL13AP23, NANOGNB, KRT18P7, HMGN1P14, PA2G4P1, RP11-163G10.2, PKD1L3, AP1B1P1, RAD54B, ZMYND10, RP11-77G22.2, MED12L, RPS3AP32, TDRD12, RP11-665C16.1,
RP11-407P2.1, RP11-73B8.1, WDR97, DENND10, MED15P7, RPL30P4, MISO1, TBC1D26, RPL21P111, CA6, DEPDC4, ST13P11, RBISP1, HMGB1P42, ZNF876P, TEDDM1, BEND3, U2AF1L4, AGBL1, RP5-994D16.11, WDCP, RPL9P30, COX6A1P3, BROX, C4orf50,
TTI2, RP3-455H14.1, LIX1, RP11-321L2.3, PSMD12, DNAJA1P1, IGHV3-16, POU2F3, GSDMA, GLULP6, RP11-486M3.2, ARL2BPP6, SEPTIN14P24, AC011998.2, RP11-359P18.1, MAGOH3P, ABCD1P2, EEF1GP4, RP11-573G6.2, RP11-1084J3.1, RP11-552J9.9, OR11K2P, RP11-812E19.5, NLRP13, GRM5,
RP11-744K17.8, DSG4, RP11-170L3.7, RP11-697N18.2, SLC25A5P4, HMGB1P26, CTB-1144G6.5, SEPTIN14P1, LILRP1, EEF1B2P6, OR4F5, OR4F4, THAP12P5, MED28P8, RP11-429P7.1, XXBAC-BPGBPG24O18.1, SDAD1P3, SPAG11A, RP11-760D2.13, HMGN2P19, AP000275.64, RPL23AP29, RPL36P16, OR4F17, BCORP1,
AP000593.5, CTC-523E23.10, OR5AZ1P, RPS7P13, FDPSP3, ZNF22, SUMO2P20, MTND2P31, RP11-392P7.1, RNASEH1P2, NPM1P28, AC073465.1, DUTP1, SVOP, AC092573.2, MYADML, RP11-84C10.1, NDUFAF4P2, KB-1205A7.1, MS4A10, USP8P1, KCNJ11, HMGB1P48, OXT, RP11-1166P10.6
